# GOBP_REGULATION_OF_MESENCHYMAL_CELL_PROLIFERATION

Organism: Homo sapiens
Source: MSigDB 2026.2.Hs, GO biological process

regulation of mesenchymal cell proliferation

Members (16):
- CTNNBIP1 (catenin beta interacting protein 1)
- CHRD (chordin)
- FGFR2 (fibroblast growth factor receptor 2)
- WNT5A (Wnt family member 5A)
- MYC (MYC proto-oncogene, bHLH transcription factor)
- BMP4 (bone morphogenetic protein 4)
- SHH (sonic hedgehog signaling molecule)
- STAT1 (signal transducer and activator of transcription 1)
- NFIB (nuclear factor I B)
- SOX9 (SRY-box transcription factor 9)
- ISL1 (ISL LIM homeobox 1)
- PDGFA (platelet derived growth factor subunit A)
- TGFBR2 (transforming growth factor beta receptor 2)
- TBX1 (T-box transcription factor 1)
- LRP5 (LDL receptor related protein 5)
- PHF14 (PHD finger protein 14)

Exact source: GO:0010464
